# Positive Regulation of Fatty Acid Biosynthetic Process (GO:0045723)

Organism: Homo sapiens
Source: Enrichr library GO Biological Process 2026
Set type: genes annotated to a Gene Ontology biological process
Resource: http://www.geneontology.org/

Genes (15):
- LPGAT1 (lysophosphatidylglycerol acyltransferase 1)
- APOA4 (apolipoprotein A4)
- APOC2 (apolipoprotein C2)
- ABCD1 (ATP binding cassette subfamily D member 1)
- KAT2B (lysine acetyltransferase 2B)
- NR1H3 (nuclear receptor subfamily 1 group H member 3)
- SIRT2 (sirtuin 2)
- GPIHBP1 (glycosylphosphatidylinositol anchored high density lipoprotein binding protein 1)
- ABCD2 (ATP binding cassette subfamily D member 2)
- SLC45A3 (solute carrier family 45 member 3)
- MID1IP1 (MID1 interacting protein 1)
- NR1H2 (nuclear receptor subfamily 1 group H member 2)
- MLXIPL (MLX interacting protein like)
- ELOVL5 (ELOVL fatty acid elongase 5)
- APOA5 (apolipoprotein A5)
